Phenotype: abnormal atrioventricular septum morphology
Species: Mus musculus
Database: Mouse Genome Informatics, Mammalian Phenotype annotations of single-gene genotypes
Description: any structural anomaly of the wall of the heart that separates the right atrium and left ventricle; and is located just above the septal cusp of the tricuspid valve
Identifier: MP:0010592
Synonyms: abnormal AV septum morphology
Parent terms: is a abnormal heart septum morphology
Child terms with annotated genes: atrioventricular septal defect (127)

Genes whose perturbation gives this phenotype (3):
- Ssr2 (signal sequence receptor, beta): Ssr2<tm1b(EUCOMM)Wtsi>/Ssr2<tm1b(EUCOMM)Wtsi>
- Ep300 (E1A binding protein p300): Ep300<tm1Reck>/Ep300<+> PMID:14517255
- Epha3 (Eph receptor A3): Epha3<tm1Abn>/Epha3<tm1Abn> PMID:17046737

Further genes annotated to more specific terms (127):
- Adamts6 (ADAM metallopeptidase with thrombospondin type 1 motif 6)
- Anks6 (ankyrin repeat and sterile alpha motif domain containing 6)
- Ap2b1 (adaptor-related protein complex 2, beta 1 subunit)
- Arl6 (ADP-ribosylation factor-like 6)
- avc3
- b2b1146Clo
- b2b1163Clo
- b2b1436Clo
- b2b1456Clo
- b2b1519Clo
- b2b1580Clo
- b2b1625Clo
- b2b1801Clo
- b2b1835Clo
- b2b1876Clo
- b2b1929Clo
- b2b1941Clo
- b2b2012.1Clo
- b2b2012Clo
- b2b2025.2Clo
- b2b2025Clo
- b2b2059Clo
- b2b2140Clo
- b2b2350Clo
- b2b2459Clo
- b2b2588Clo
- b2b2696.1Clo
- b2b2696.2Clo
- b2b2696Clo
- b2b2736.2Clo
- b2b2736Clo
- b2b2739Clo
- b2b2821Clo
- b2b2966Clo
- b2b3077Clo
- b2b3183Clo
- b2b3260.2Clo
- b2b3260Clo
- b2b383Clo
- b2b386.1Clo
- b2b508Clo
- b2b942Clo
- b2b997Clo
- Bcas3 (BCAS3 microtubule associated cell migration factor)
- Bicc1 (BicC family RNA binding protein 1)
- Bmp4 (bone morphogenetic protein 4)
- Bmpr2 (bone morphogenetic protein receptor type 2)
- Brd2 (bromodomain containing 2)
- Cc2d2a (coiled-coil and C2 domain containing 2A)
- Ccdc39 (coiled-coil domain containing 39)
- Ccn1 (cellular communication network factor 1)
- Cep290 (centrosomal protein 290)
- Cfc1 (cryptic, EGF-CFC family member 1)
- Ciroz (ciliated left-right organizer protein containing ZP-N domains)
- Cplane1 (ciliogenesis and planar polarity effector 1)
- Cplane2 (ciliogenesis and planar polarity effector 2)
- Cybb (cytochrome b-245, beta polypeptide)
- Cyp2c23 (cytochrome P450, family 2, subfamily c, polypeptide 23)
- Dnaaf4 (dynein axonemal assembly factor 4)
- Dnah11 (dynein, axonemal, heavy chain 11)
- Dnah5 (dynein, axonemal, heavy chain 5)
- Dnai1 (dynein axonemal intermediate chain 1)
- Dock1 (dedicator of cytokinesis 1)
- Dync2h1 (dynein cytoplasmic 2 heavy chain 1)
- Evl (Ena-vasodilator stimulated phosphoprotein)
- Fgf15 (fibroblast growth factor 15)
- Foxj1 (forkhead box J1)
- Fuz (fuzzy planar cell polarity protein)
- Gata4 (GATA binding protein 4)
- Gdf1 (growth differentiation factor 1)
- Gpc3 (glypican 3)
- Ift140 (intraflagellar transport 140)
- Ift172 (intraflagellar transport 172)
- Ift25 (intraflagellar transport 25)
- Ift74 (intraflagellar transport 74)
- Kat6a (K(lysine) acetyltransferase 6A)
- Kctd15 (potassium channel tetramerisation domain containing 15)
- Kif7 (kinesin family member 7)
- l11Jus16
- Lama5 (laminin, alpha 5)
- Lefty1 (left right determination factor 1)
- Lefty2 (left-right determination factor 2)
- Lrp1 (low density lipoprotein receptor-related protein 1)
- Mapk7 (mitogen-activated protein kinase 7)
- Megf8 (multiple EGF-like-domains 8)
- Mks1 (MKS transition zone complex subunit 1)
- Mmp21 (matrix metallopeptidase 21)
- Mosmo (modulator of smoothened)
- Myh10 (myosin, heavy polypeptide 10, non-muscle)
- Nat8f5 (N-acetyltransferase 8 (GCN5-related) family member 5)
- Ndst1 (N-deacetylase/N-sulfotransferase (heparan glucosaminyl) 1)
- Nek8 (NIMA (never in mitosis gene a)-related expressed kinase 8)
- Nkx2-5 (NK2 homeobox 5)
- Nr1d2 (nuclear receptor subfamily 1, group D, member 2)
- Nxn (nucleoredoxin)
- Pcnt (pericentrin (kendrin))
- Pcsk5 (proprotein convertase subtilisin/kexin type 5)
- Pdgfrb (platelet derived growth factor receptor, beta polypeptide)
- Pds5a (PDS5 cohesin associated factor A)
- Pds5b (PDS5 cohesin associated factor B)
- Pdzk1 (PDZ domain containing 1)
- Pepd (peptidase D)
- Pitx2 (paired-like homeodomain transcription factor 2)
- Pkd2 (polycystin 2, transient receptor potential cation channel)
- Plxnd1 (plexin D1)
- Prdm1 (PR domain containing 1, with ZNF domain)
- Psme4 (proteasome (prosome, macropain) activator subunit 4)
- Ptcra (pre T cell antigen receptor alpha)
- Ptpn11 (protein tyrosine phosphatase, non-receptor type 11)
- Qsox1 (quiescin Q6 sulfhydryl oxidase 1)
- Robo1 (roundabout guidance receptor 1)
- Rxra (retinoid X receptor alpha)
- Smarca4 (SWI/SNF related, matrix associated, actin dependent regulator of chromatin, subfamily a, member 4)
- Smg9 (SMG9 nonsense mediated mRNA decay factor)
- Snx17 (sorting nexin 17)
- Srsf10 (serine and arginine-rich splicing factor 10)
- Tbc1d32 (TBC1 domain family, member 32)
- tga
- Tgfb2 (transforming growth factor, beta 2)
- Tll1 (tolloid-like)
- Tmem67 (transmembrane protein 67)
- Tpbpa (trophoblast specific protein alpha)
- Trappc10 (trafficking protein particle complex 10)
- Wdpcp (WD repeat containing planar cell polarity effector)
- Wnt5a (WNT family member 5A)
- Zbtb14 (zinc finger and BTB domain containing 14)
- Zfpm2 (zinc finger protein, multitype 2)
